# G80333GO

Organism: Homo sapiens
Source: Enrichr library GlyGen Glycosylated Proteins 2022
Set type: proteins carrying a glycan
Resource: https://www.glygen.org/

Genes (23):
LAMP2, LAMP1, YIPF3, AZGP1, DAG1, KLK3, GOLGA4, SERPINH1, LTF, ERLIN2, BGN, CLU, PSAP, SCGB2A2, TG, SSR1, POSTN, PIP, PCYOX1, HYOU1, ERLIN1, DCN, TIMP1
